Relations of Homo sapiens ZDBF2 in curated interaction databases, through Pathway Commons

ZDBF2 interacts with BCAN (BioGRID) [PMID 33961781]; BCAS2 (BioGRID) [PMID 33961781]; C3orf49 (BioGRID) [PMID 33961781]; CDC5L (BioGRID) [PMID 29395067]; CEP128 (IntAct/BioGRID) [PMID 26638075]; CIC (BioGRID) [PMID 29844126]; CPNE2 (IntAct/BioGRID) [PMID 28514442, 33961781]; CSNK1A1 (IntAct/BioGRID) [PMID 28514442, 33961781, 35271311]; CSNK1A1L (BioGRID) [PMID 33961781]; CTBP1 (IntAct) [PMID 31041561]; DHX40 (BioGRID) [PMID 34079125]; FKBP8 (BioGRID) [PMID 32877691]; FTL (BioGRID) [PMID 33961781]; GOLGA1 (BioGRID) [PMID 34079125]; GSK3A (BioGRID) [PMID 36779422]; GSK3B (BioGRID) [PMID 36779422]; H1-5 (IntAct/BioGRID) [PMID 30021884]; HDAC1 (BioGRID) [PMID 34709266]; HSPA5 (IntAct/BioGRID) [PMID 30021884]; KDM1A (BioGRID) [PMID 34709266]; LURAP1 (BioGRID) [PMID 33961781]; MAGEA9 (BioGRID) [PMID 33961781]; MAGEA9B (BioGRID) [PMID 33961781]; MAU2 (BioGRID) [PMID 31010829]; MSH6 (BioGRID) [PMID 35271311].
ZDBF2 interacts with MYC (BioGRID) [PMID 30415952]; MYH10 (IntAct/BioGRID) [PMID 30021884]; NIPBL (BioGRID) [PMID 31010829]; NR3C1 (BioGRID) [PMID 31182584]; NUP43 (BioGRID) [PMID 37689310]; PHF21A (BioGRID) [PMID 34709266]; PHLPP1 (BioGRID) [PMID 33397691]; PIP (BioGRID) [PMID 33961781]; PIPSL (BioGRID) [PMID 33961781]; POLR1E (BioGRID) [PMID 34079125]; PPP1CA (BIND) [PMID 15231748]; PPP1CC (BioGRID) [PMID 23080069]; PRKD2 (BioGRID) [PMID 30652415]; PRPF19 (IntAct/BioGRID) [PMID 28514442, 29395067, 33961781, 35271311]; PSMB10 (BioGRID) [PMID 35271311]; PTPN1 (BioGRID) [PMID 32877691]; RCOR1 (BioGRID) [PMID 34709266]; RPL28 (IntAct/BioGRID) [PMID 28514442]; SENP6 (IntAct/BioGRID) [PMID 28514442, 33961781]; SET (IntAct/BioGRID) [PMID 28514442, 33961781]; SIRT6 (IntAct/BioGRID) [PMID 28514442]; SMG7 (BioGRID) [PMID 29395067]; SNRNP40 (BioGRID) [PMID 37689310]; SOX2 (IntAct/BioGRID) [PMID 23667531, 34591642]; TAF12 (BioGRID) [PMID 35271311].
ZDBF2 interacts with TMPO (BioGRID) [PMID 34079125]; UTP4 (BioGRID) [PMID 34079125]; VAPA (IntAct/BioGRID) [PMID 28514442, 33961781]; VAPB (IntAct/BioGRID) [PMID 26186194, 28514442, 33961781]; VIRMA (BioGRID) [PMID 29507755].